Organism: Homo sapiens
Source: ChEA3 tissue library, all tissues
Content: genes co-expressed with the factor in samples of this tissue

Co-expressed genes (300):
ARHGAP45, ARHGEF1, RASGRP2, TMC8, FMNL1, AKNA, ADGRE5, SUN2, GPSM3, CYTH1, WAS, ARHGAP4, NLRC5, CCDC88B, CORO1A, RNF166, TBC1D10C, GRK2, LRCH4, RASAL3, FGD3, PIK3CD, RIN3, NLRP1, TGFB1,
SELPLG, SIPA1, ZAP70, TMC6, ARHGAP30, VSIR, ABCA7, PLCB2, GMIP, MYO1F, NBEAL2, HLA-B, DENND1C, ARHGAP9, SMAP2, TAGAP, ARRB2, HLA-E, GRK6, RASA3, ABTB1, CDC42SE1, LIMD2, CFP, ICAM3,
CD37, R3HDM4, C11orf21, NFAM1, RGS14, ETS1, IKZF1, CD6, RIPOR2, KLF13, LSP1, DPEP2, ARHGAP27, CORO7, JUNB, CSK, YPEL3, ADAM8, WIPF1, PACS1, RASSF5, TCF7, CD3E, IL16, SAP25,
CTD-2207O23.3, CCDC88C, PSTPIP1, DEF6, CD5, SPOCK2, CARMIL2, FRAT1, CARD11, RASGRP4, SH3BP1, ATP2A3, NOP53, ATG16L2, GIMAP1-GIMAP5, CTB-133G6.1, IL17RA, ACAP1, EFHD2, TXNIP, CD247, ARHGEF18, ZDHHC18, CYTH4, JAK3,
NCF1B, HLA-C, HCLS1, ITGAL, UNC13D, SPI1, SLC12A9, S1PR4, LRRC25, HLA-A, FAM53B, STAT6, BTN3A1, ADCY7, FCMR, MOB3A, ARAP1, FGR, PIK3IP1, PTPN6, TRAPPC14, SIGIRR, PARVG, MAP3K3, EML3,
IL4R, RNF44, LFNG, PSD4, ALOX5, APBB1IP, EVI2B, STAT5B, THEMIS2, XPO6, ARHGAP25, CTDSP1, LILRB3, JUND, GNAI2, TCIRG1, MMP25, CD7, FAM78A, FPR1, NADK, SHKBP1, NCF1, APOBR, RAC2,
GZMM, TREML2, EVL, PPM1M, TYK2, CXCR1, P2RY8, ABHD17A, DENND4B, NLRC3, CEACAM3, VASP, RARA, MYO1G, IL10RA, MCL1, ANKRD13D, PBXIP1, SIRPB1, LILRA1, STK10, EEIG1, LILRA2, MLLT6, LAPTM5,
BTG1, STXBP2, TNFRSF10C, CRTC2, PER1, DOCK8, NCF1C, HCK, PIK3R5, FAM157A, TRAF3IP3, RAB43, IL6R, FLI1, DOK2, PPP1R18, IRF1, IFITM2, TMEM71, TEPSIN, SETD1B, PGGHG, CSF2RB, COTL1, EHBP1L1,
SIRPB2, PRKD2, SELL, ADGRG3, ITGAX, PREX1, P2RY13, GIMAP1, HRH2, DOK3, ELF4, CSNK1G2, FBRS, INPP5D, FYB1, ITPKB, CCDC69, UBALD2, SECTM1, KDM2A, ADGRE3, ZFP36, SASH3, SH2D3C, FKBP8,
CXCR2, CSF3R, LCP2, TNFRSF14, PTK2B, GLT1D1, AC018755.18, SSH2, RBL2, SIGLEC5, PRKCH, RELT, UBA7, TRABD, GIMAP6, SF1, BTN3A3, LENG8, DOCK2, FOSB, PTPRC, LDLRAP1, LST1, IQSEC1, TECPR1,
TLE5, STK38, RHOG, KDM6B, DGKA, TMEM63A, CD4, TFEB, PHF1, HECA, CCND3, SBNO2, CYBA, FCN1, SEMA4D, SEPTIN1, NCF4, CNN2, FAM193B, DGKZ, ZYX, CCR3, AOAH, RUNX3, CHMP7,
PROK2, AP5B1, PCED1B, ATG2A, JAML, LYN, RPS6KA1, LRP10, MAP4K1, RASSF3, TNFRSF1B, GIMAP8, RBM38, FLOT2, DGKD, OSCAR, TLR9, CSRNP1, PRKCD, ARRDC2, NCKAP1L, PHOSPHO1, CD300LB, MYADM, BIN2

Transcription factor: KLF2 (KLF transcription factor 2)
